Organism: Homo sapiens
Source: Harmonizome dataset HMDB Metabolites of Enzymes
Set type: metabolite
Association: protein-metabolite associations by manual literature curation
Measurement: association by literature curation

Genes (26):
APOC2 CEL CES1 DGAT1 DGAT2 GPAT3 LIPC LIPE LIPF LIPG LPL MGLL MOGAT1 MOGAT2 MOGAT3 MTTP P4HB PLB1 PLIN4 PNLIP PNLIPRP1 PNLIPRP2 PNLIPRP3 PNPLA2 PNPLA3
PNPLA4

Gene list: TG(18:1(9Z)/18:1(9Z)/22:6(4Z,7Z,10Z,13Z,16Z,19Z))[iso3]
Link: http://www.hmdb.ca/metabolites/HMDB10465
